Organism: Homo sapiens
Source: PathWhiz, Enrichment Map gene sets

Genes (3):
- ACE (angiotensin I converting enzyme)
- AGT (angiotensinogen)
- REN (renin)

Pathway: Fosinopril Action Pathway
Identifier: PW000227
